Gomphosus varius: curated Gene Ontology annotations
Source: UniProt-GOA
Evidence codes: ISS sequence or structural similarity

mitochondrial inner membrane (cellular component, GO:0005743)
- mt-co2 (Cytochrome c oxidase subunit 2): located in, ISS
- mt-cyb (Cytochrome b): located in, ISS
- mt-co1 (Cytochrome c oxidase subunit 1): located in, ISS

respiratory chain complex IV (cellular component, GO:0045277)
- mt-co2: part of, ISS
- mt-co1: part of, ISS

cytochrome-c oxidase activity (molecular function, GO:0004129)
- mt-co2: enables, ISS
- mt-co1: enables, ISS
